Set: PROFENOFOS CTD 00001129
Species: Homo sapiens
Database: Enrichr library DSigDB
Set type: genes related to a drug: targets, kinase assay hits, perturbation signatures and literature links
Resource: http://tanlab.ucdenver.edu/DSigDB/DSigDBv1.0/

Genes (11):
AHR, AR, CYP1A2, CYP2A6, CYP2B6, CYP2C19, CYP2C9, CYP2E1, CYP3A4, ESR1, NR1I3
